Disease: common variable immunodeficiency 7
Species: Caenorhabditis elegans
Database: Alliance of Genome Resources disease annotations
Description: A common variable immunodeficiency that has material basis in compound heterozygous mutation in the CD21 gene (CR2) on chromosome 1q32.
Identifier: DOID:0081150
Synonyms: CVID7
Parent terms: is a autosomal recessive disease; is a common variable immunodeficiency
Evidence codes: IEA electronic annotation

Associated genes (1):
- lev-9 (Protein lev-9): implicated via orthology, IEA based on CR2 (Hsa)
